Relations of Homo sapiens POSTN in curated interaction databases, through Pathway Commons

POSTN interacts with B9D1 (IntAct/BioGRID) [PMID 27173435]; ILK (IntAct/BioGRID) [PMID 26496610]; MKS1 (IntAct/BioGRID) [PMID 27173435]; MTMR14 (IntAct/BioGRID) [PMID 27880917]; TGFBI (IntAct) [PMID 19478074]; TMEM231 (IntAct/BioGRID) [PMID 27173435]; TRAPPC2L (IntAct) [PMID 21827752].